# PMC3564263-msb201265-s13.xls-Sall4 Down-HSPA4

Organism: Homo sapiens
Source: Enrichr library Rummagene signatures
Set type: gene sets mined from supplementary tables of open-access papers
Resource: https://rummagene.com/

Labelled down (430):
ABCC5, ABCF2, ABCF2-H2BK1, ABI2, ACADL, ACBD4, ACOT8, ACP1, ACTB, ACTG1, ACTL6A, ACTN4, ADAM17, ADCK1, ADCY9, AGO4, AHCY, AIFM1, ALG5, ALG8, ALS2, AMOT, AMOTL2, ANAPC11, ANKRD13A,
ANKRD17, ANXA2, ANXA2P2, AP1S1, AP2M1, AP3M1, API5, APPBP2, ARAF, ARF1, ARHGAP9, ARIH2, ARL6IP1, ARPC4, ARVCF, ASCC2, ASH2L, ATG2A, ATG4C, ATN1, ATXN2, BAX, BCAS2, BHMT2, BLOC1S1,
BTRC, CCDC127, CCDC43, CCDC93, CCN2, CCPG1, CCT4, CD9, CDC5L, CDIPT, CDS2, CDX2, CFDP1, CHCHD5, CHKA, CHMP4C, CHMP7, CHURC1, CLDN4, CLPTM1L, COPG1, COPS2, CORO1B, CORO1C, COX6B1,
CPNE8, CSRP1, CTBP1, CUTA, CWF19L1, CXADR, CYC1, CYCS, CYP20A1, CYP2S1, DAB2, DAP, DCTN6, DDAH1, DDX17, DDX27, DEPTOR, DGAT2, DIABLO, DNMT3B, DNPEP, DPF3, DTWD2, ECT2, EEF1B2,
EEF1G, EFTUD2, EGLN1, EHD1, EIF4H, ELP3, ENO2, ENTPD3, EPAS1, ETFA, EXTL3, FAS, FBXL20, FBXO6, FDX1, FGD1, FLNB, FUBP3, G3BP1, GABARAPL1, GABARAPL2, GABARAPL3, GABRP, GATA6, GCNT1,
GGA2, GJA1, GLRX3, GMFB, GMPS, GOLPH3L, GOSR2, GPD2, GPR137B, GRHL2, GRK6, GRN, GSPT1, H1-4, H2AC4, H2AC8, HADH, HADHB, HAPLN4, HDDC3, HDGFL2, HDLBP, HEMK1, HK2, HMGA2,
HNRNPL, HSD17B4, HUWE1, IDE, IDS, IGF2BP1, ING5, INSIG2, IRGQ, JADE1, JAKMIP1, JARID2, KBTBD2, KDELR2, KIFAP3, KLF5, KLHL27, KMT5B, KPNB1, KRR1, LATS2, LDB1, LDLR, LGALS8, LIG1,
LIG3, LMAN1, LMO7, LOXL3, LRCH4, MAN2A2, MAP2K7, MATR3, MBD2, MCM10, MED12L, MED17, METTL1, MRAS, MRE11, MRPL17, MRPL19, MRPL49, MRPL52, MRPS2, MRPS25, MRPS6, MRTFA, MSH2, MSMO1,
MTCH2, MTF2, MTIF3, MTRR, MYADM, MYH10, MYL6, MYO1C, MYSM1, NACA, NAGK, NAP1L1, NARS1, NASP, NCK2, NDRG3, NDUFA3, NDUFA8, NDUFB4, NDUFS6, NEDD4L, NFATC2IP, NID1, NMT1, NOL11,
NOL6, NOS1, NPAS2, NPM1, NRF1, NSFL1C, NUDT16L1, OSBPL6, OSGEPL1, OVOL1, PARP1, PARVB, PCCB, PCNT, PCP2, PDGFA, PDHA1, PDLIM3, PDXK, PEF1, PELO, PERP, PFKFB2, PFKFB3, PGRMC1,
PHYKPL, PIGT, PINK1, PITPNB, PITPNC1, PLAA, PLAC9, PLEKHH1, PNPLA6, POLD3, PORCN, POU5F1, POU5F1B, PPAT, PPFIBP2, PPIB, PPIL3, PPM1A, PPP1R14A, PRC1, PRDX6, PREB, PREPL, PRIM1, PRP4K,
PRPF8, PRRC2A, PSEN1, PSMD4, PSRC1, PTBP1, PTBP3, PTPA, PTPN13, QDPR, R3HDM2, RAB11FIP1, RAB18, RAB5B, RABIF, RABL3, RACGAP1, RAD23A, RAD23B, RAMP2, RAN, RBM14, RBM14-RBM4, RBM39, RBPJ,
RCC2, RECQL, RIMS3, RNF7, RPA1, RPL12, RPL13A, RPS12, RPS17, RPS24, RPS3, RREB1, RSF1, RSRC2, RUVBL2, RXRA, RXRB, SAFB2, SAG, SAP18, SATB1, SCARB2, SCP2, SDHC, SELENOW,
SERINC1, SETD6, SF1, SF3B2, SFRP1, SGIP1, SH2B3, SHMT2, SLC11A2, SLC12A7, SLC1A1, SLC25A36, SLC30A1, SLC35A2, SLC35F2, SLC35G1, SLC44A1, SLC4A11, SLC6A6, SLC6A8, SMARCA4, SMARCC2, SNURF, SNX30, SNX5,
SNX6, SPNS1, SPSB4, STARD10, STARD4, STEAP3, STK16, STK4, STRN3, STX7, STX8, SULT1A1, SULT1A2, SULT1A3, SULT1A4, TAF10, TAF12, TAF1B, TAF1C, TAOK1, TARDBP, TATDN1, TBC1D31, TBX20, TBX3,
TCF25, TEAD4, TERF1, TFRC, TLCD3B, TLCD4, TLE4, TLN1, TMED10, TMEM38B, TMSB10, TNPO2, TNPO3, TOP1, TPD52, TPM4, TPP2, TRIM39, TRIM8, TSR2, TTC13, TTC14, TUBGCP3, UBE2C, UBE2L3,
UBE2L5, ULK1, ULK4, UNKL, UQCRC1, USP48, VDAC1, VDAC3, VPS33A, VPS33B, VPS41, VRK2, WAC, WASHC3, WDR13, WDR7, WIPI1, WIPI2, XPO7, XPOT, YIPF3, YWHAB, ZCCHC3, ZDHHC3, ZFAND1,
ZMYM4, ZNF106, ZNF260, ZNHIT1, ZYX

Study: PMC3564263
